# colitis

Organism: Rattus norvegicus
Source: Alliance of Genome Resources disease annotations
Evidence codes: IDA direct assay; IEA electronic annotation; IEP expression pattern; IMP mutant phenotype

An inflammatory bowel disease that involves inflammation located in colon.

Associated genes (107):
- Ccl2 (C-C motif chemokine ligand 2): marker, IEP PMID:18690297
- Mif (macrophage migration inhibitory factor): implicated, IDA PMID:17324399
- Hsf1 (heat shock transcription factor 1): marker, IEP PMID:25608526
- Hamp (hepcidin antimicrobial peptide): marker, IEP PMID:24764672
- RT1-CE11 (RT1 class I, locus CE11): implicated via orthology, IEA based on HLA-B (Hsa)
- Vcam1 (vascular cell adhesion molecule 1): marker, IEP PMID:22261574
- Pdgfrb (platelet derived growth factor receptor beta): marker, IEP PMID:24115822
- Lct (lactase): marker, IEP PMID:17218984
- Hp (haptoglobin): marker, IEP PMID:22457771
- Npy (neuropeptide Y): implicated, IMP PMID:20533056
- Il17a (interleukin 17A): marker, IEP PMID:20881082
- Kdr (kinase insert domain receptor): marker, IEP PMID:22261574
- Adipoq (adiponectin, C1Q and collagen domain containing): marker, IEP PMID:17604368
- Nos2 (nitric oxide synthase 2): marker, IEP PMID:16866779
- Ccr1 (C-C motif chemokine receptor 1): implicated, IMP PMID:16399111
- Ifng (interferon gamma): marker, IEP PMID:15030379
- Anxa1 (annexin A1): marker, IEP PMID:10489933
- Kcnma1 (potassium calcium-activated channel subfamily M alpha 1): marker, IEP PMID:23986198
- Cat (catalase): implicated, IDA PMID:21463646
- Il6 (interleukin 6): marker, IEP PMID:16630696 | implicated, IDA PMID:16133010
- RT1-CE16 (RT1 class I, locus CE16): implicated via orthology, IEA based on HLA-B (Hsa)
- Chrna7 (cholinergic receptor nicotinic alpha 7 subunit): implicated, IMP PMID:29572553
- Crhr2 (corticotropin releasing hormone receptor 2): marker, IEP PMID:17586086 | implicated, IMP PMID:21330446
- Cd40 (CD40 molecule): implicated, IMP PMID:15591506
- Nfe2l2 (NFE2 like bZIP transcription factor 2): marker, IEP PMID:22350949
- Aqp7 (aquaporin 7): marker via orthology, IEA based on AQP7 (Hsa)
- Fas (Fas cell surface death receptor): implicated, IDA PMID:22368862
- Nod2 (nucleotide-binding oligomerization domain containing 2): marker, IEP PMID:16891783; IEP PMID:22997830
- Pdgfra (platelet derived growth factor receptor alpha): marker, IEP PMID:24115822
- Ntrk2 (neurotrophic receptor tyrosine kinase 2): marker, IEP PMID:20638179
- Chuk (component of inhibitor of nuclear factor kappa B kinase complex): marker, IEP PMID:17543437
- RT1-CE2 (RT1 class I, locus CE2): implicated via orthology, IEA based on HLA-B (Hsa)
- Ager (advanced glycosylation end product-specific receptor): marker, IEP PMID:29572553
- Mapk3 (mitogen activated protein kinase 3): implicated, IDA PMID:29037916
- Mapk1 (mitogen activated protein kinase 1): marker, IEP PMID:27028006
- Il33 (interleukin 33): marker via orthology, IEA based on IL33 (Hsa)
- Bcl2 (BCL2, apoptosis regulator): marker, IEP PMID:29572553
- Trpv1 (transient receptor potential cation channel, subfamily V, member 1): marker, IEP PMID:28587873
- Tac1 (tachykinin, precursor 1): marker, IEP PMID:18715640
- Cckbr (cholecystokinin B receptor): implicated, IMP PMID:15102523
- Ntrk1 (neurotrophic receptor tyrosine kinase 1): marker, IEP PMID:20638179
- Jak2 (Janus kinase 2): marker, IEP PMID:29572553
- Gata3 (GATA binding protein 3): marker, IEP PMID:26306417
- Il10 (interleukin 10): marker, IEP PMID:23771723; IEP PMID:21949848; IEP PMID:25727887; 1 more
- Icos (inducible T-cell co-stimulator): marker, IEP PMID:14731127
- Atp5f1d (ATP synthase F1 subunit delta): marker, IEP PMID:23840258
- Apoa4 (apolipoprotein A4): implicated via orthology, IEA based on APOA4 (Hsa)
- Hmox1 (heme oxygenase 1): marker, IEP PMID:22261574; IEP PMID:21853095
- Tlr4 (toll-like receptor 4): marker, IEP PMID:19002562
- RT1-CE14 (RT1 class I, locus CE14): implicated via orthology, IEA based on HLA-B (Hsa)
- RT1-A1 (RT1 class Ia, locus A1): implicated via orthology, IEA based on HLA-B (Hsa)
- Akt1 (AKT serine/threonine kinase 1): marker, IEP PMID:29572553
- Mpo (myeloperoxidase): marker, IEP PMID:29572553
- Muc2 (mucin 2, oligomeric mucus/gel-forming): marker, IEP PMID:21949848; IEP PMID:19220658 | implicated, IDA PMID:23395625
- Adam17 (ADAM metallopeptidase domain 17): marker, IEP PMID:11884025
- Fgf10 (fibroblast growth factor 10): implicated, IDA PMID:11952999 | implicated via orthology, IEA based on FGF10 (Hsa)
- Tacr1 (tachykinin receptor 1): marker, IEP PMID:18715640
- Mir155 (microRNA 155): implicated, IMP PMID:30253332
- Il1b (interleukin 1 beta): implicated, IDA PMID:22969190
- RT1-M10-ps4 (RT1 class I, locus M10, pseudogene 4): implicated via orthology, IEA based on HLA-B (Hsa)
- Arg1 (arginase 1): marker via orthology, IEA based on ARG1 (Hsa)
- Itga4 (integrin subunit alpha 4): marker, IEP PMID:12183646
- Selp (selectin P): marker, IEP PMID:19147805
- Sell (selectin L): implicated, IMP PMID:18054560
- Tnf (tumor necrosis factor): marker, IEP PMID:29572553 | implicated, IMP PMID:21296062
- Tff1 (trefoil factor 1): marker, IEP PMID:8836141
- Nfkbia (NFKB inhibitor alpha): implicated, IDA PMID:21642017
- Socs3 (suppressor of cytokine signaling 3): marker, IEP PMID:29572553
- Esr2 (estrogen receptor 2): marker, IEP PMID:21252046
- Ca1 (carbonic anhydrase 1): marker, IEP PMID:31095872
- Apln (apelin): marker, IEP PMID:17391779
- Icam1 (intercellular adhesion molecule 1): implicated, IMP PMID:10092309 | marker, IEP PMID:22261574; IEP PMID:29572553
- Tacr2 (tachykinin receptor 2): marker, IEP PMID:18715640 | implicated, IMP PMID:12490601
- Havcr1 (hepatitis A virus cellular receptor 1): marker, IEP PMID:23307618
- H2-m10.6l (histocompatibility 2, M region locus 10.6 like): implicated via orthology, IEA based on HLA-B (Hsa)
- Il2 (interleukin 2): marker, IEP PMID:16630696
- Ikbkb (inhibitor of nuclear factor kappa B kinase subunit beta): marker, IEP PMID:17543437
- Atp5f1a (ATP synthase F1 subunit alpha): marker, IEP PMID:25689466
- Il1rn (interleukin 1 receptor antagonist): implicated via orthology, IEA based on IL1RN (Hsa)
- Cxcr2 (C-X-C motif chemokine receptor 2): implicated, IMP PMID:14738862
- RT1-M2 (RT1 class Ib, locus M2): implicated via orthology, IEA based on HLA-B (Hsa)
- Rela (RELA proto-oncogene, NF-kB subunit): marker, IEP PMID:18623154; IEP PMID:29572553
- Adrb3 (adrenoceptor beta 3): marker, IEP PMID:18492028
- RT1-A2 (RT1 class Ia, locus A2): implicated via orthology, IEA based on HLA-B (Hsa)
- Mmp2 (matrix metallopeptidase 2): marker, IEP PMID:23323009
- Retn (resistin): implicated, IDA PMID:22630819
- Mmp9 (matrix metallopeptidase 9): marker, IEP PMID:23323009
- Slc6a14 (solute carrier family 6 member 14): marker, IEP PMID:17065219
- Csf3 (colony stimulating factor 3): implicated via orthology, IEA based on CSF3 (Hsa)
- Ppargc1a (PPARG coactivator 1 alpha): implicated, IDA PMID:22126533
- Nos3 (nitric oxide synthase 3): marker, IEP PMID:17947450
- Hmgb1 (high mobility group box 1): marker, IEP PMID:29572553
- Ptgs2 (prostaglandin-endoperoxide synthase 2): marker, IEP PMID:17543437
- Msh2 (mutS homolog 2): marker, IEP PMID:23883737
- Arrb1 (arrestin, beta 1): marker, IEP PMID:21066892
- Ucn2 (urocortin 2): marker, IEP PMID:17586086
- Muc17 (mucin 17, cell surface associated): implicated, IDA PMID:23395625 | marker, IEP PMID:16964428
- Ptger4 (prostaglandin E receptor 4): implicated, IMP PMID:12100473
- Tlr3 (toll-like receptor 3): marker, IEP PMID:20011045
- Ucn (urocortin): marker, IEP PMID:21330446
- Foxp3 (forkhead box P3): implicated, IDA PMID:28733028
- RT1-CE1 (RT1 class I, locus1): implicated via orthology, IEA based on HLA-B (Hsa)
- Tnfrsf1a (TNF receptor superfamily member 1A): implicated, IMP PMID:21296062
- Si (sucrase-isomaltase): marker, IEP PMID:16964428
- Bmp6 (bone morphogenetic protein 6): marker, IEP PMID:22361727
- RT1-S3 (RT1 class Ib, locus S3): implicated via orthology, IEA based on HLA-B (Hsa)
- Fgf7 (fibroblast growth factor 7): implicated via orthology, IEA based on FGF7 (Hsa)

Shown not to apply (1):
- Adrb3 : not marker, IEP PMID:11803250

Further genes annotated to more specific terms (62):
- Abcb1a (ATP binding cassette subfamily B member 1A)
- Abcb1b (ATP-binding cassette, sub-family B member 1B)
- Acsm3 (acyl-CoA synthetase medium-chain family member 3)
- Adrb2 (adrenoceptor beta 2)
- Akp3 (alkaline phosphatase 3, intestine, not Mn requiring)
- Alox12 (arachidonate 12-lipoxygenase, 12S type)
- Alpi (alkaline phosphatase, intestinal)
- Brinp3 (BMP/retinoic acid inducible neural specific 3)
- Btnl2 (butyrophilin-like 2)
- Ccl12 (C-C motif chemokine ligand 12)
- Ccl20 (C-C motif chemokine ligand 20)
- Ccl7 (C-C motif chemokine ligand 7)
- Ccr3 (C-C motif chemokine receptor 3)
- Cdkn1a (cyclin-dependent kinase inhibitor 1A)
- Col18a1 (collagen type XVIII alpha 1 chain)
- Col1a1 (collagen type I alpha 1 chain)
- Col6a3 (collagen type VI alpha 3 chain)
- Cxcr3 (C-X-C motif chemokine receptor 3)
- Cxcr4 (C-X-C motif chemokine receptor 4)
- Cyp24a1 (cytochrome P450, family 24, subfamily a, polypeptide 1)
- Duox2 (dual oxidase 2)
- Ephb2 (Eph receptor B2)
- F2 (coagulation factor II, thrombin)
- Faslg (Fas ligand)
- Fcgr2a (Fc gamma receptor 2A)
- Fcgr2al1 (Fc gamma receptor 2A like 1)
- Gc (vitamin D binding protein)
- Gpx1 (glutathione peroxidase 1)
- Gpx2 (glutathione peroxidase 2)
- Gstm1 (glutathione S-transferase mu 1)
- Gstm2 (glutathione S-transferase mu 2)
- Gstt1 (glutathione S-transferase theta 1)
- Hnmt (histamine N-methyltransferase)
- Hspa4 (heat shock protein family A (Hsp70) member 4)
- Htra1 (HtrA serine peptidase 1)
- Igf1r (insulin-like growth factor 1 receptor)
- Igf2 (insulin-like growth factor 2)
- Il17f (interleukin 17F)
- Il23r (interleukin 23 receptor)
- Mir31 (microRNA 31)
- Mmp1 (matrix metallopeptidase 1)
- Mtrr (5-methyltetrahydrofolate-homocysteine methyltransferase reductase)
- Npsr1 (neuropeptide S receptor 1)
- Pon1 (paraoxonase 1)
- Pon3 (paraoxonase 3)
- Ptgs1 (prostaglandin-endoperoxide synthase 1)
- Rhoa (ras homolog family member A)
- Rhoal1 (ras homolog family member A like 1)
- Rhob (ras homolog family member B)
- Rhoc (ras homolog family member C)
- Rnd3 (Rho family GTPase 3)
- RT1-B (RT1 class II, locus B)
- RT1-Bb (RT1 class II, locus Bb)
- Serpina1 (serpin family A member 1)
- Serpine1 (serpin family E member 1)
- Slc11a1 (solute carrier family 11 member 1)
- Stat3 (signal transducer and activator of transcription 3)
- Thbd (thrombomodulin)
- Tnfaip3 (TNF alpha induced protein 3)
- Vegfa (vascular endothelial growth factor A)
- Vip (vasoactive intestinal peptide)
- Vipr1 (vasoactive intestinal peptide receptor 1)

Identifier: DOID:0060180
Synonyms: colitides
Parent terms: is a inflammatory bowel disease; is a colonic disease
Child terms with annotated genes: ischemic colitis (2); chemical colitis (1); ulcerative colitis (83)
